Kinase: GRK5 (G protein-coupled receptor kinase 5)
Organism: Homo sapiens
Source: KEA3, PTMsigDB library
Content: substrates from PTMsigDB

Substrates (5):
SNCA, ADRB2, GRK5, TP53, ST13
